# Atg12 transferase activity

Organism: Gallus gallus
Source: Gene Ontology annotations
Aspect: molecular function
Evidence codes: IEA electronic annotation

Catalysis of the transfer of ATG12 from one protein to another via the reaction X-ATG12 + Y = Y-ATG12 + X, where both X-ATG12 and Y-ATG12 are covalent linkages.

Genes annotated directly (1):
- ATG3 (autophagy related 3): enables, IEA

Further genes annotated to more specific terms (1):
- ATG10 (autophagy related 10)

Identifier: GO:0019777
Parent terms: is a ubiquitin-like protein transferase activity
Child terms with annotated genes: Atg12 conjugating enzyme activity (1)
